infantile hypotonia with psychomotor retardation and characteristic facies-3
Danio rerio, Alliance of Genome Resources disease annotations

An autosomal recessive intellectual developmental disorder characterized by very poor, if any, psychomotor development, poor speech, inability to walk independently and onset at birth or in early infancy that has material basis in homozygous or compound heterozygous mutation in the TBCK gene on chromosome 4q24.

Identifier: DOID:0060935
Synonyms: IHPRF3; SYNDROMIC INFANTILE ENCEPHALOPATHY; TBCK-RELATED CONDITION; TBCK-RELATED DISORDERS; TBCK-related intellectual disability syndrome
Parent terms: is a autosomal recessive intellectual developmental disorder; is a Infantile Hypotonia with Psychomotor Retardation and Characteristic Facies
Evidence codes: IEA electronic annotation

Associated genes (1):
- tbck (TBC1 domain containing kinase): implicated via orthology, IEA based on TBCK (Hsa)
